Kinase: MELK (maternal embryonic leucine zipper kinase)
Organism: Homo sapiens
Source: KEA3, PhosD.All library
Content: substrates predicted by PhosD

Predicted substrates (13):
BRSK2, CDC25B, CDK1, CDK2, CDK5, CHEK1, CSNK2A1, MAPK14, MAPK9, MAPKAPK2, MELK, RAF1, STK16
